Organism: Homo sapiens
Source: Harmonizome dataset GeneSigDB Published Gene Signatures
Set type: PubMedID
Association: gene-PubMedID associations by PubMedID of publication reporting gene signature
Measurement: association by data aggregation

Genes (468):
ABLIM1 ACKR2 ACKR3 ACKR5 ACTR2 ACVRL1 ADCY2 ADCY4 ADCY7 ADCY8 ADCY9 ADGRG1 ADORA1 ADORA2B ADRB2 AHNAK AKAP12 ALCAM AMOT ANAPC1 ANAPC11 ANK1 ANXA8 AOC3 AP3B1
ARF4 ARF6 ARHGEF28 ARL4A ARL6 ARRB1 ATF6 ATP1A2 AVPI1 BCAP29 BCL2A1 BEX4 BIRC3 BMP4 BMP6 BMPR2 BMX BNIP2 BRCA1 BTRC BUB1 C1QA C3AR1 CA8 CAMK2D
CCKAR CCL17 CCL2 CCL21 CCL3 CCN2 CCN3 CCND1 CCNJ CCR5 CD14 CD44 CD47 CD74 CD93 CDC20 CDC23 CDC42SE1 CDCA7 CDH5 CDK1 CDK2 CDK4 CDK8 CDKN1C
CEBPA CELSR1 CETN2 CFD CFH CHAF1B CHRNB1 CHST2 CIDEB CIDEC CKS2 CLDN5 CLIC3 CLTC CLU CMTM6 CMTM8 CNTN1 COL13A1 COL15A1 COL17A1 COL1A1 COL4A5 CPXM1 CR1L
CRADD CRB3 CRCP CRIP2 CSF1 CSF2 CSNK1E CTNND1 CXCL1 CXCL12 CXCL2 CYTH3 DAB2 DAD1 DAP DDR2 DDX41 DHCR24 DHH DKK3 DPF2 DPT DRC4 DSG2 DTX1
DUSP1 ECT2 EDN1 EFNB1 EFS EGFR EGR1 EGR2 ELK3 EMP1 ENAH ENG ENTPD1 EPAS1 EPB41 EPB41L2 EPHA2 EPHA4 EPHX1 ERBB3 EREG ETS2 F5 F7 FAS
FBLN2 FBXW2 FBXW4 FECH FER FERMT2 FGF18 FGF7 FGFR1 FGFR2 FGFR4 FHIT FHL1 FLT1 FLT4 FOXJ1 FRK FYN FZD4 G0S2 GAB1 GADD45A GADD45B GAP43 GDNF
GFRA1 GGT5 GJA1 GJA4 GJB1 GJB2 GJB3 GJC1 GLCE GNA11 GNA14 GNAI1 GNAI2 GNAS-AS1 GNB5 GNG11 GNG2 GP1BB GP5 GPAM GPLD1 GRB7 GRIA1 GSPT2 GUCY1B1
HFE HGF HHEX HIF1A HLA-DMA HLA-DMB HLA-DQA1 HLA-DQB1 HLA-DRA HLA-DRB5 HMGB3 HOMER3 HP HSPA2 HSPA9 HTRA1 HTRA2 HUS1 ICAM2 IFI16 IFI30 IFI35 IFITM3 IFRD2 IGF1
IGFBP2 IGFBP4 IGFBP5 IGFBP6 IKBKG IL11RA IL1RN IL6R IL6ST IL7R ILK INCENP IQGAP1 ITGA3 ITGA7 ITGAE ITGAX ITGB5 ITPKB JUN JUNB JUP KCNH2 KCNK2 KDR
KIFAP3 KIT KITLG KLF6 KRAS KRT8 LAMA2 LAMA4 LAMB1 LAMB3 LAMC2 LBP LCP1 LEPR LNX1 LPAR1 LRBA LRP1 LRP2 LTBP4 LYVE1 LYZ MACF1 MAFK MAOA
MAP3K6 MAPRE1 MBP MCAM MITF MNAT1 MPDZ MRAS MYB MYC MYCL MYDGF MYO6 MYO7A NAA80 NAALAD2 NBL1 NDE1 NDN NFKB2 NFKBIA NHERF2 NHSL3 NKIRAS1 NOTCH1
NOTCH3 NPY1R NPY2R NR2F1 NR2F6 NRBP1 NRGN NT5DC2 NUMB OGFR OMD P2RY1 PALM PAQR7 PCDHA1 PCSK5 PDE7A PDE8A PDE9A PDGFA PDGFRA PDLIM3 PEA15 PES1 PGAP2
PKD2 PKP4 PLA2G1B PLAA PLP1 PLPP1 PMP22 PON1 PPP2R5C PRKCE PRKCH PROCR PROM1 PROS1 PSME1 PTGER4 PTGFR PTGIR PTPRB PTPRD PTPRE PTPRF PTPRU PTPRZ1 PVR
QARS RAB12 RAB20 RAB23 RAB28 RAB34 RAB6A RAB9A RAC1 RAD50 RAD51 RALA RAMP1 RAMP2 RAN RAPGEF4 RARRES2 RASGRF2 RASGRP2 RASSF1 RB1 RECK RELN RGS10 RGS2
RGS4 RHOB RHOD RHOQ RHOU RIT1 ROBO1 ROGDI ROS1 RPS6KA2 RRAS RSU1 RTKN S100A8 S1PR3 S1PR4 SCARB2 SDCBP SEMA3A SERPING1 SESN1 SH3BP5 SHC1 SIPA1 SIRPA
SIVA1 SMAD6 SMAD7 SMC3 SMC4 SNAPIN SNORD95 SNX2 SNX4 SORBS3 SPA17 SPHK1 SPP1 SPRED2 SPTBN1 SSPN SSX2IP STAB1 STMN2 STRBP SYNJ2BP TANK TBX2 TBX3 TEK
TFPI2 TGFB1 TGFB1I1 TGFB2 TGFB3 TGFBR1 THBD TIE1 TLE3 TLE5 TMEM11 TNFRSF1A TNFRSF1B TNFSF10 TNFSF11 TNFSF12 TNFSF9 TNS2 TNXB TOLLIP TOP2A TP53 TRAF1 TRAF4 TRDMT1
TYRO3 UHRF1 UNC119 UNC5C VAMP2 VASP VCAN VCL VEGFC VEGFD VTN VWF WDR1 WNT11 WNT3A ZMAT3 ZMYND11 ZNF106

Gene set: 16488994-SuppTable1b
Study: PMID:16488994
Link: http://genesigdb.org/genesigdb/signaturedetail.jsp?signatureId=16488994-SuppTable1b
